Organism: Homo sapiens
Source: Enrichr library Virus-Host PPI P-HIPSTer 2020
Set type: human proteins that interact, or are predicted to interact, with a virus or viral protein
Resource: http://phipster.org/

Genes (42):
- SFN (stratifin)
- ATM (ATM serine/threonine kinase)
- RRM2B (ribonucleotide reductase regulatory TP53 inducible subunit M2B)
- YWHAG (tyrosine 3-monooxygenase/tryptophan 5-monooxygenase activation protein gamma)
- RAD23A (RAD23 nucleotide excision repair protein A)
- EP300 (EP300 lysine acetyltransferase)
- YWHAE (tyrosine 3-monooxygenase/tryptophan 5-monooxygenase activation protein epsilon)
- SF3A1 (splicing factor 3a subunit 1)
- DUX4L9 (double homeobox 4 like 9 (pseudogene))
- GRB2 (growth factor receptor bound protein 2)
- EZR (ezrin)
- CTNNB1 (catenin beta 1)
- DUX4L4 (double homeobox 4 like 4 (pseudogene))
- STAT3 (signal transducer and activator of transcription 3)
- YWHAZ (tyrosine 3-monooxygenase/tryptophan 5-monooxygenase activation protein zeta)
- APP (amyloid beta precursor protein)
- HSPA5 (heat shock protein family A (Hsp70) member 5)
- TUBA1A (tubulin alpha 1a)
- MSN (moesin)
- UBC (ubiquitin C)
- DUX4L6 (double homeobox 4 like 6 (pseudogene))
- SRC (SRC proto-oncogene, non-receptor tyrosine kinase)
- HSPA4 (heat shock protein family A (Hsp70) member 4)
- DUX4L3 (double homeobox 4 like 3 (pseudogene))
- RRM2 (ribonucleotide reductase regulatory subunit M2)
- CDX1 (caudal type homeobox 1)
- DUX4L2 (double homeobox 4 like 2 (pseudogene))
- STAT1 (signal transducer and activator of transcription 1)
- DUX4L7 (double homeobox 4 like 7 (pseudogene))
- YWHAQ (tyrosine 3-monooxygenase/tryptophan 5-monooxygenase activation protein theta)
- YWHAH (tyrosine 3-monooxygenase/tryptophan 5-monooxygenase activation protein eta)
- DUX4 (double homeobox 4)
- SOX2 (SRY-box transcription factor 2)
- DUX4L5 (double homeobox 4 like 5 (pseudogene))
- ARGFX (arginine-fifty homeobox)
- HSPA8 (heat shock protein family A (Hsp70) member 8)
- ALB (albumin)
- BRCA1 (BRCA1 DNA repair associated)
- FTH1 (ferritin heavy chain 1)
- CUL1 (cullin 1)
- UBD (ubiquitin like modifier D)
- YWHAB (tyrosine 3-monooxygenase/tryptophan 5-monooxygenase activation protein beta)

Set: Papiine alphaherpesvirus 2 ribonucleotide reductase subunit 2 (gene: UL40)
